# hfe2

Organism: Homo sapiens
Source: Harmonizome dataset GeneRIF Biological Term Annotations
Set type: biological term
Association: gene-biological term associations from literature-supported statements describing functions of genes
Measurement: association by literature curation

hemochromatosis type 2 (juvenile). The product of this gene is involved in iron metabolism. It may be a component of the signaling pathway which activates hepcidin or it may act as a modulator of hepcidin expression. It could also represent the cellular receptor for hepcidin. Alternatively spliced transcript variants encoding different isoforms have been identified for this gene. Defects in this gene are the cause of hemochromatosis type 2A, also called juvenile hemochromatosis (JH). JH is an early-onset autosomal recessive disorder due to severe iron overload resulting in hypogonadotrophic hypogonadism, hepatic fibrosis or cirrhosis and cardiomyopathy, occurring typically before age of 30. [provided by RefSeq, Jul 2008] (NCBI Entrez Gene Database, 148738)

Genes (3):
HAMP HFE HJV
